# negative regulation of dendrite development

Organism: Sus scrofa
Source: Gene Ontology annotations
Aspect: biological process
Evidence codes: IBA biological aspect of ancestor; IEA electronic annotation

Any process that stops, prevents, or reduces the frequency, rate or extent of dendrite development.

Genes annotated directly (4):
- BCL11A (BCL11 transcription factor A): involved in, IBA
- KIAA0319 (KIAA0319): involved in, IEA
- LOC100511379 (zinc finger protein 296): involved in, IBA
- ZNF296 (zinc finger protein 296): involved in, IBA

Identifier: GO:2000171
Parent terms: is a negative regulation of neuron projection development; is a regulation of dendrite development; is a negative regulation of developmental process
Regulates: negatively regulates dendrite development
